Factor: NELFA (negative elongation factor complex member A)
Species: Homo sapiens
Database: ChIP-Atlas target genes
Method: ChIP-seq peaks within 1 kb of the transcription start site, averaged over public experiments; at most 1,000 genes are listed

Genes ranked by mean peak score (1000):
SRSF7, ZBTB4, POLR2A, H3-3B, H4C15, H4C14, FUS, NXF1, HEXIM1, H4C12, RPLP0, SRSF3, PABPC1, IER5, UBC, HSPA1B, MYLIP, CALM1, RPL12, LRSAM1, FAM53C, CDC25C, EIF1, SRSF2, MFSD11,
JPT1, TUBB4B, HNRNPA2B1, CBX3, TRAF7, HNRNPAB, CSRNP2, JUNB, H4C11, GADD45B, ZNFX1, HNRNPH1, H2AX, MAT2A, HSP90AB1, IFRD1, RPS27, EIF4A2, POLR2J3, TUBA1B, TOB1, CALM2, EEF1A1, H1-10, MRPS18B,
RPLP1, ZBTB37, SLC3A2, RSRP1, EIF4G2, TUBA1C, RPL3, RPL13A, EEF2, UBB, RPS2, PRDX1, BTG1, SLC38A2, ATF4, RPS12, TFRC, FSCN1, ACTB, RPS20, SRSF6, HSP90AA1, TRA2B, H2AC19, H2AC18,
RPS3, CIRBP, VAMP1, POLR3D, TPI1, SPTAN1, CYCS, BRD2, NUFIP2, EIF4A3, DNAJC25-GNG10, DNAJC25, CALR, KANSL2, H4C3, ID2, SOCS1, RPL10A, UBE2S, EIF4A1, IER5L, CSKMT, C11orf98, MKNK2, OAZ1,
ZNF143, POR, B2M, FTL, H2BC11, H2AC11, RPL28, NPM1, DGAT1, RPL15, NKIRAS1, H3C13, PPIA, RPL13, SLC7A5, FAM43A, INTS6, USP42, FTH1, LRCH4, FBXO24, NASP, ARL6IP1, DNAJB1, BAIAP2,
GAPDH, H1-2, SLC1A5, TRIM28, H2BC12, H2AC12, ARL15, MCL1, SFPQ, AFF1, ING1, AMD1, RPL8, SRSF5, TMSB10, RBMX, DDX5, CTNNB1, RPL5, ZCWPW1, MEPCE, WDR74, RPS8, NABP1, DDIT4,
RPSA, HSPA5, STIP1, RHOB, RPL7A, MED22, VPS52, RPS18, CFL1, RBM14-RBM4, RBM14, TMBIM6, RPL37, TAF15, SETD5, RPL32, PCBP2, ZNF398, C19orf48P, RPL22L1, TOB2, ZNF425, KLF6, MTRFR, H4C5,
NDUFAF3, DALRD3, CKS2, CCNL1, CEBPA, DYNLL1, RPS15, PSMD8, YWHAG, DUSP1, MTHFD2, HNRNPA1, CBX5, DNAJA1, APTX, RPL36, PHLDA2, RPS26, MARCHF6, PGAP2, RCC1, H2BC17, H2AC17, RPS6, TATDN1,
NDUFB9, H2BC21, H2AC20, RPL11, H2AC21, HNRNPC, H3C2, JUND, ZWILCH, RPL4, VCL, RPL35, ARPC5L, ZFAND5, DDX3X, SKP1, FAM133B, PIK3R3, GTF2A1, SPHK2, SESN2, RPL18, LRPAP1, TRIM25, RPS16,
LZTR1, HSPA1L, HSPA1A, PABPC4, SDC4, H2AZ1, ATAD2, RPL6, FOS, GLS, SLC25A3, PCIF1, TGOLN2, PDCD6, NUDCD1, RPL18A, PCF11, KDM4A, RPL41, RPL27A, SNAI1, RPS10-NUDT3, RPS10, EHD1, EIF5,
RPL17-C18orf32, RPL17, KNTC1, POLR2C, H1-4, TBC1D22A, NDRG1, INTS5, RPS24, GTF2B, POLG, HEXIM2, NAGK, RPS19, ATP5F1B, HLA-E, RPL37A, NUCLEOLIN, SIRT1, G3BP1, RPL31, OAT, GPHRB, RNPS1, BTG2,
PRRG2, NOSIP, CITED2, SLC20A1, RINT1, H3C15, H3C14, TENT5C, SELENOW, RNF19B, KIF5B, RC3H2, HERPUD1, RTL10, GNB1L, HSPA8, RPS4X, DDIT3, MYL6, UTP4, DERPC, CHTF8, CSDE1, ORC5, RABGEF1,
RPS28, NDUFA7, PKM, ZNF622, H4C2, SQSTM1, TTPAL, RPL23, PTMA, NCOA3, IMPDH2, DRC9, HAPSTR1, RPL10, RPS29, VASN, GNAI3, IER3, SGF29, RPL7, RDH10, TSPYL2, PFKFB3, LUC7L, H3C10,
KHDC4, RPL35A, ZDHHC4, NANS, TRA2A, RPS14, WSB1, CEBPB, WDR1, GNAS, ESYT2, TAF4, H4C8, MICALL2, TUFT1, KRT8, TOP3B, CCT7, GLUL, RBM12, CPNE1, PRADC1, IPO7, PNP, RPL30,
SLC16A1, DHX9, ATP5MF-PTCD1, ATP5MF, H2BC26, H2AC25, CREBZF, SRSF10, RPL38, SEPHS2, RPL26, ZNF248, TMSB4X, SOD1, PRPF38B, SMG5, TUBD1, RPS6KB1, SACK1D, SNRNP70, ZC3H6, RBM25, TAF1D, BKGD, ACTN4,
GLG1, AZIN1, TOR1AIP2, IVNS1ABP, CNBP, RBM34, UGP2, H3C1, TRAF4, H4C1, STMN1, GADD45A, UBAP2, NOP58, SAP18, NTMT1, STK17A, PITRM1, LDHA, FASN, JUN, GPHRA, ID1, SLIRP, ALKBH1,
POMZP3, NUP214, PUS7, BCAS2, RARS1, C16orf95, CPSF6, DCAF8, RBM8A, PSME3, RPS3A, TSPAN4, POLR2L, THAP5, DNAJB9, DENR, MKRN2, RPS15A, BSG, PRDX2, JAGN1, PTDSS1, MTERF3, ATP6V0C, NGRN,
PMAIP1, GOLGB1, H4C16, BZW2, ANKMY2, PPP1R15A, MANBAL, RAB11A, PCNA, PGK1, ITPR1, VMA12, POLDIP2, SGK1, HMGB2, BAMBI, H2BC18, SERTAD1, PSAP, NOB1, RPS7, DDX19B, SDCBP, SLC25A33, RPL36AL,
MGAT2, PRMT5, PRMT2IP, COMMD1, PRR13, AHCTF1, CDK12, TRIM33, ARIH1, RIPK1, DNTTIP2, MYC, UBA52, PARK7, UBE2D1, TAF8, RBBP6, DYNLL2, APPBP2, TPCN1, DRC10, MATR3, RPS23, ATP6AP1L, NUDT4,
ZNF546, TNFSF9, AARS1, PMPCA, ENTR1, AGK, H2BC8, H2AC8, STXBP3, DRG1, LMTK2, TPM3, FBXW2, TNPO1, FER, TARDBP, THAP7, CCT4, ZC3H12A, PPIF, SOD2, RPL36A-HNRNPH2, RPL36A, BTK, ASH1L,
RNF34, STARD7, UBA2, SIRT4, RAB22A, MAPK14, RPL14, MRPS21, ZKSCAN1, STMP1, TECR, SMCHD1, ITFG2, TIMM44, C5orf24, KLF10, POLR2J, DYNC1H1, RPL19, SLC30A6, TAF7, CCT2, UQCRQ, GDF9, EXT1,
SF3B4, NRF1, POLR2D, TAF12, SLC39A10, BCL2L13, PUF60, RCE1, YWHAE, DPY30, RBBP5, TMEM183A, NUDT1, MRM2, SARAF, MRPL40, HIRA, EIF3B, TFAM, ZDHHC7, TNRC6B, RPS5, SAR1A, INTS13, FGFR1OP2,
PRRC2B, PTMS, RELT, ADCK5, ARFGEF2, AKIRIN1, THOC3, RMDN1, MRPL17, YLPM1, PNPLA2, YWHAQ, TBL2, PIEZO1, SPPL2A, EIF2S2, MTF2, PPP1R2, HGH1, RGS2, SENP5, TMEM267, EIF3A, ASF1B, KRT18,
POLDIP3, H2BC5, MED17, PRPF4, CDC26, FASTKD4, HEATR5A, LRCH3, ACYP2, TXNIP, SRRT, P4HA1, XBP1, HNRNPA0, WDR47, HES6, YBX1, PNRC1, RPL27, KDM4B, FAM234A, IMP3, DYNLT2, ERMARD, IRF1,
NCBP3, GLO1, MTCH2, TMEM138, CYB561A3, PLK2, DCXR, RIOK1, CAGE1, ASCC1, ANAPC16, NUP188, DOLK, RPL24, LSM14A, TKFC, DDB1, SELENOT, XPO5, POLH, PPP1R8, PTPN2, RAB11FIP1, CCT5, ATPSCKMT,
EMSY, PTPN11, BCL2L11, H3-3A, ZNF623, RRN3, WASHC4, H2AZ2, STYXL1, ZNF574, YWHAH, RABGGTB, NARF, NHERF1, FANCA, ZNF800, PTPN1, DPY19L3, MRPL20, PBLD, HNRNPH3, FAM120B, OSR2, SDE2, RPL9,
LIAS, GOSR2, ADPGK, SRRM1, ATF3, AARS2, ZNF23, ADSL, UBE2V2, PPP1R15B, H2BC4, H2AC6, ACTR3B, DESI2, ATXN7L2, NOL10, METRNL, GABPB1, TUBB3, MAN2C1, ETFA, RPAP2, GLMN, FBXO31, SIKE1,
MAD2L1BP, CCN1, CZIB, ETNK1, THADA, PAK1IP1, C6orf52, NDUFAF1, SMN2, SMN1, MTMR2, FDXR, KCTD13, NOM1, H3C4, ZFP36L1, AHCYL1, RPS21, ODC1, DPH5, MAPK1, ANO10, CRKL, PSMD4, TUT1,
LUC7L2, SLC25A5, TSC22D1, CHD2, RIMOC1, LSR, IPO9, SLTM, POMP, RACK1, SPTSSA, S100A13, CLNS1A, ZNF627, COX19, ZBED8, MRPS35, ZNF7, TIMM17A, ARPC1A, TSG101, TMEM209, PPDPF, MAPK1IP1L, KCTD5,
CLK1, PLAG1, CHCHD7, CDC5L, PRRC2A, DPY19L4, ABHD5, MTFMT, LATS1, MARCHF7, ADPRS, HMGB1, PACSIN2, DNMT1, SLC71A1, USP8, RPS27A, CLHC1, RNASEH2C, ZC3H3, NRBF2, NOTCH2NLA, EIF2D, NQO2, MED15,
KIAA1191, TIPARP, NET1, TCP1, MRPL18, PRDX3, NDUFB2, TMEM242, ZSWIM7, TTC19, NSRP1, UQCC2, POLE4, BTBD1, VHL, TUBGCP5, RPS11, MESD, TOP1, WDR33, LFNG, C12orf57, MTRR, FASTKD3, SNRPD2,
QPCTL, TIGD5, EEF1D, COPS6, LRIF1, ZSCAN25, ILF2, LMNA, CCND1, NBPF1, RTN3, TUBB2A, NFKBIZ, CCS, CCDC87, UPF1, ZFP36L2, MYL12A, LIN7C, E4F1, ARRDC3, HMGCL, C1QTNF6, C2orf42, ENDOG,
AFG3L2, EXOC3, ERRFI1, LRPPRC, WDR43, LRRC37A3, MICU2, FAM168B, BCAP29, EZH2, TERF2IP, KARS1, TPT1, PDCD6IP, RPL29, PSMA5, LEMD3, SKA3, MRPL57, HTRA2, HNRNPU, RPL23A, HNRNPM, GOLPH3, EGLN3,
SET, WTAP, RBM28, EIF3E, TSPAN10, NPLOC4, RPS13, SMIM12, BRK1, HMGN2, MAPK8IP3, PSMD5, GDI2, RPL39, MYH9, FAM227B, DTWD1, IDI1, GADD45GIP1, C8orf76, AKIRIN2, FAM149B1, ECD, TAX1BP3, EMC6,
XKR9, LACTB2, PDLIM7, RND1, POFUT1, PLAGL2, PBRM1, GNL3, EDF1, DNAJC9, RHBDD2, CREM, HNRNPL, MALSU1, PSME4, NUDC, WDR81, TMEM170A, HMGA1, KMT2E, MRPL10, LRRC46, SUB1, OLA1, UBE2L3,
TRPM7, P4HB, TRNT1, TRMT10C, URGCP, PITHD1, INTS2, MOCS3, DPM1, H2BC13, H2AC13, ZNF451, ICE2, E2F3, ATP5MC3, XPC, LSM3, ZNF18, ISCU, TRIAP1, USP45, RBM12B, NEU1, C22orf39, STT3B,
RPAP3, COPG1, TEX14, RAD51C, INTS15, DNM1L, BMS1, ATP1B3, VPS29, RAD9B, THUMPD3, PTPA, CRAT, PIM2, MAPKAP1, SWI5, GOLGA2, ERCC3, ADIPOR1, GTF2H5, ARF4, CDKN1A, KRCC1, STRAP, SIL1,
MACROH2A1, SOX6, C11orf58, ZNF621, RNF10, RC3H1, SLC15A4, SLC35F5, MTCH1, ACAP2, PAIP2, NGLY1, PRKAG1, NCOA5, SSBP1, RPL34, GCH1, OGDH, TRIB1, RBM4, SNRPB, TAOK1, APLP2, PSMA4, TMED9,
SDHA, CCDC127, RERE, NMNAT1, LZIC, TMEM14B, SRA1, MKLN1, UBE2D4, NUP133, PPP1CC, CDC6, RABIF, INO80C, ZFAND1, PDCD7, HSPE1-MOB4, HSPE1, HSPD1, COQ9, CIAPIN1, LUC7L3, GLCE, TAS1R1, NOL9,
ADSS2, ARF6, SAFB2, SAFB, NACA, YIPF3, POLR1C, RSL1D1, SLBP, ETF1, SOCS3, MRPS15, NFKBIA, CHMP1B, GINS4, ZNF706, FAM3C, EEF1AKMT1, RAB6A, ABHD16A, DNAJC30, BUD23, TPD52L2, UBE2Z, EPC2
